Phenotype: resistance to chemicals: decreased (trichothecin)
Species: Saccharomyces cerevisiae S288C
Database: Saccharomyces Genome Database phenotype annotations
Parent terms: is a resistance to chemicals: decreased

Genes whose perturbation gives this phenotype (45):
- ARG81 (Arg81p): null, heterozygous diploid, systematic mutation set PMID:24360837
- ARG82 (inositol polyphosphate multikinase): null, homozygous diploid, systematic mutation set PMID:24360837
- ASC1 (40S ribosomal protein RACK1 ASC1): null, homozygous diploid, systematic mutation set PMID:24360837
- BUD21 (Bud21p): null, homozygous diploid, systematic mutation set PMID:24360837
- BUD23 (18S rRNA (guanine1575-N7)-methyltransferase): null, homozygous diploid, systematic mutation set PMID:24360837
- CBC2 (nuclear cap-binding protein subunit CBC2): null, homozygous diploid, systematic mutation set PMID:24360837
- EFG1 (Efg1p): null, homozygous diploid, systematic mutation set PMID:24360837
- FAP1 (Fap1p): null, homozygous diploid, systematic mutation set PMID:24360837
- FYV1 (Dubious open reading frame; unlikely to encode a functional protein, based on available experimental and comparative sequence data; not conserved in closely related Saccharomyces species; mutation decreases survival upon exposure to K1 killer toxin): null, homozygous diploid, systematic mutation set PMID:24360837
- FYV5 (Fyv5p): null, homozygous diploid, systematic mutation set PMID:24360837
- FYV7 (Fyv7p): null, homozygous diploid, systematic mutation set PMID:24360837
- HEL2 (E3 ubiquitin-protein ligase HEL2): null, homozygous diploid, systematic mutation set PMID:24360837
- IML2 (Iml2p): null, heterozygous diploid, systematic mutation set PMID:24360837
- KCS1 (inositol polyphosphate kinase KCS1): null, homozygous diploid, systematic mutation set PMID:24360837
- LSM6 (U4/U6-U5 snRNP complex subunit LSM6): null, homozygous diploid, systematic mutation set PMID:24360837
- MMS2 (E2 ubiquitin-conjugating protein MMS2): null, homozygous diploid, systematic mutation set PMID:24360837
- NAT3 (peptide alpha-N-acetyltransferase complex B subunit NAT3): null, homozygous diploid, systematic mutation set PMID:24360837
- NUP188 (Nup188p): null, homozygous diploid, systematic mutation set PMID:24360837
- PHO23 (Pho23p): null, homozygous diploid, systematic mutation set PMID:24360837
- REF2 (RNA-processing protein REF2): null, homozygous diploid, systematic mutation set PMID:24360837
- RPS10B (40S ribosomal protein eS10 RPS10B): null, homozygous diploid, systematic mutation set PMID:24360837
- RPS11B (40S ribosomal protein uS17 RPS11B): null, homozygous diploid, systematic mutation set PMID:24360837
- RPS16A (40S ribosomal protein uS9 RPS16A): null, heterozygous diploid, systematic mutation set PMID:24360837; null, homozygous diploid, systematic mutation set PMID:24360837
- RPS16B (40S ribosomal protein uS9 RPS16B): null, heterozygous diploid, systematic mutation set PMID:24360837; null, homozygous diploid, systematic mutation set PMID:24360837
- RPS19A (40S ribosomal protein eS19 RPS19A): null, heterozygous diploid, systematic mutation set PMID:24360837
- RPS23A (40S ribosomal protein uS12 RPS23A): null, homozygous diploid, systematic mutation set PMID:24360837
- RPS23B (40S ribosomal protein uS12 RPS23B): null, homozygous diploid, systematic mutation set PMID:24360837
- RPS28B (40S ribosomal protein eS28 RPS28B): null, homozygous diploid, systematic mutation set PMID:24360837
- RPS29A (40S ribosomal protein uS14 RPS29A): null, homozygous diploid, systematic mutation set PMID:24360837
- RPS29B (40S ribosomal protein uS14 RPS29B): null, heterozygous diploid, systematic mutation set PMID:24360837
- RPS4A (40S ribosomal protein eS4 RPS4A): null, homozygous diploid, systematic mutation set PMID:24360837
- RPS9B (40S ribosomal protein uS4 RPS9B): null, homozygous diploid, systematic mutation set PMID:24360837
- SIN3 (transcriptional regulator SIN3): null, homozygous diploid, systematic mutation set PMID:24360837
- SLH1 (RNA helicase): null, homozygous diploid, systematic mutation set PMID:24360837
- SLX9 (Slx9p): null, homozygous diploid, systematic mutation set PMID:24360837
- SOH1 (mediator complex subunit SOH1): null, homozygous diploid, systematic mutation set PMID:24360837
- SPT3 (transcriptional regulator SPT3): null, homozygous diploid, systematic mutation set PMID:24360837
- SRB2 (Srb2p): null, homozygous diploid, systematic mutation set PMID:24360837
- SRB5 (Srb5p): null, homozygous diploid, systematic mutation set PMID:24360837
- TIF1 (translation initiation factor eIF4A): null, homozygous diploid, systematic mutation set PMID:24360837
- TIF34 (translation initiation factor eIF3 subunit i): null, heterozygous diploid, systematic mutation set PMID:24360837
- TIF4631 (translation initiation factor eIF4G): null, homozygous diploid, systematic mutation set PMID:24360837
- TSR2 (Tsr2p): null, homozygous diploid, systematic mutation set PMID:24360837
- YGL088W (uncharacterized protein): null, homozygous diploid, systematic mutation set PMID:24360837
- YGR160W: null, homozygous diploid, systematic mutation set PMID:24360837
